Compounds and their targets, DGIdb
Organism: Homo sapiens

US8703720, 15: LGALS1 (TTD)
OLITIGALTIN: LGALS3 (inhibitor; ChEMBL)
DAVANAT: LGALS3 (inhibitor; ChEMBL); LGALS1 (inhibitor; ChEMBL)
BELAPECTIN: LGALS3 (inhibitor; ChEMBL, TTD)
LACTOSE, ANHYDROUS: LGALS8 (DTC); LGALS9 (DTC); LGALS3 (DTC)
Legumain-cleavable doxorubicin prodrugs: LGMN (TTD)
COMPOUND 7U [PMID: 24775305]: LGMN (inhibitor; GuideToPharmacology)
R-SPONDIN-2: LGR4 (agonist; GuideToPharmacology); LGR6 (agonist; GuideToPharmacology); LGR5 (agonist; GuideToPharmacology)
R-SPONDIN-1: LGR4 (agonist; GuideToPharmacology); LGR6 (agonist; GuideToPharmacology); LGR5 (agonist; GuideToPharmacology)
ROSMANTUZUMAB: LGR4 (inhibitor; ChEMBL); RSPO3 (inhibitor; ChEMBL, TTD)
R-SPONDIN-3: LGR5 (agonist; GuideToPharmacology); LGR6 (agonist; GuideToPharmacology); LGR4 (agonist; GuideToPharmacology)
R-SPONDIN-4: LGR6 (agonist; GuideToPharmacology); LGR5 (agonist; GuideToPharmacology); LGR4 (agonist; GuideToPharmacology)
CYCLOPENTYLCARBAMIC ACID BIPHENYL-3-YL ESTER: LHCGR (DTC)
Org-43902: LHCGR (TTD)
ML-04: LHCGR (TTD)
RECOMBINANT HUMAN CHORIONIC GONADOTROPIN: LHCGR (TdgClinicalTrial)
CTP-37-DT VACCINE: LHCGR (TdgClinicalTrial)
GONADOTROPIN: LHCGR (TdgClinicalTrial)
LH (MENOTROPINS): LHCGR (agonist; ChEMBL)
LUTROPIN ALFA: LHCGR (agonist; ChEMBL, GuideToPharmacology, TEND, TTD, TdgClinicalTrial)
[125I]LH: LHCGR (agonist; GuideToPharmacology)
[125I]CHORIONIC GONADOTROPIN (HUMAN): LHCGR (agonist; GuideToPharmacology)
HCG: LHCGR (agonist; GuideToPharmacology)
EMFILERMIN: LIFR (TTD)
ANTI-ILT7 ANTIBODY: LILRA4 (antibody; GuideToPharmacology)
DAXDILIMAB: LILRA4 (inhibitor; ChEMBL)
SR7826: LIMK1 (inhibitor; GuideToPharmacology)
LIMKI3: LIMK1 (inhibitor; GuideToPharmacology); LIMK2 (inhibitor; GuideToPharmacology)
COMPOUND 22M [PMID: 19831390]: LIMK2 (inhibitor; GuideToPharmacology)
COMPOUND 14 [PMID: 19831390]: LIMK2 (inhibitor; GuideToPharmacology); LIMK1 (inhibitor; GuideToPharmacology)
ICOFUNGIPEN: LINC00273 (TTD)
BALIPODECT: LINC00473 (inhibitor; ChEMBL)
PBF-999: LINC00473 (inhibitor; ChEMBL); ADORA2A (inhibitor; ChEMBL)
OPICINUMAB: LINGO1 (antibody, inhibitor; ChEMBL, GuideToPharmacology, TTD)
SEBELIPASE ALFA: LIPA (TTD)
PMID15026062C41: LIPE (TTD)
BENZYL BENZOATE: LIPE (TTD)
COMPOUND 41 [PMID: 15026062]: LIPE (inhibitor; GuideToPharmacology)
COMPOUND 12 [PMID: 31990537]: LIPG (inhibitor; GuideToPharmacology)
GSK-264220A: LIPG (inhibitor; GuideToPharmacology, TTD)
